resistance to chemicals: increased (methylmercury chloride)
Saccharomyces cerevisiae S288C, Saccharomyces Genome Database phenotype annotations

Parent terms: is a resistance to chemicals: increased

Genes whose perturbation gives this phenotype (13):
- BMH1 (14-3-3 family protein BMH1): overexpression, classical genetics PMID:15796894
- BMH2 (14-3-3 family protein BMH2): overexpression, classical genetics PMID:15796894
- BOP3 (Bop3p): overexpression, classical genetics PMID:15796894
- CDC34 (SCF E2 ubiquitin-protein ligase catalytic subunit CDC34): overexpression, classical genetics PMID:23208445
- FKH1 (forkhead family transcription factor FKH1): null, classical genetics PMID:15796894
- GRR1 (SCF ubiquitin ligase complex subunit GRR1): overexpression, classical genetics, SD -ura solid medium PMID:17141224; overexpression, classical genetics, SD -ura liquid medium PMID:17141224
- HRT3 (SCF ubiquitin ligase complex subunit HRT3): overexpression, classical genetics, SD -ura solid medium PMID:17141224; overexpression, classical genetics, SD -ura liquid medium PMID:17141224
- ROY1 (Roy1p): overexpression, classical genetics PMID:19652464
- SKP2 (putative SCF ubiquitin ligase complex subunit SKP2): overexpression, classical genetics, SD -ura solid medium PMID:17141224
- UCC1 (Ucc1p): overexpression, classical genetics, SD -ura solid medium PMID:17141224; overexpression, classical genetics, SD -ura liquid medium PMID:17141224
- UFO1 (SCF ubiquitin ligase complex subunit UFO1): overexpression, classical genetics, SD -ura solid medium PMID:17141224; overexpression, classical genetics, SD -ura liquid medium PMID:17141224
- WHI2 (Whi2p): null, classical genetics PMID:23208445
- YDR131C (uncharacterized protein): overexpression, classical genetics, SD -ura solid medium PMID:17141224
